Organism: Rattus norvegicus
Source: Alliance of Genome Resources disease annotations
Evidence codes: IDA direct assay; IEA electronic annotation; IEP expression pattern

Associated genes (107):
- Prkra (protein activator of interferon induced protein kinase EIF2AK2): marker via orthology, IEA based on PRKRA (Hsa)
- Opa1 (OPA1, mitochondrial dynamin like GTPase): marker, IEP PMID:28146064
- Ang2 (angiogenin, ribonuclease A family, member 2): marker via orthology, IEA based on ANG (Hsa)
- Nod1 (nucleotide-binding oligomerization domain containing 1): marker via orthology, IEA based on NOD1 (Hsa)
- Tap1 (transporter 1, ATP binding cassette subfamily B member): implicated via orthology, IEA based on TAP1 (Hsa)
- Bdkrb2 (bradykinin receptor B2): implicated via orthology, IEA based on BDKRB2 (Hsa)
- Tlr4 (toll-like receptor 4): marker via orthology, IEA based on TLR4 (Hsa)
- Cyp2d3 (cytochrome P450, family 2, subfamily d, polypeptide 3): implicated via orthology, IEA based on CYP2D6 (Hsa)
- Ccl20 (C-C motif chemokine ligand 20): marker via orthology, IEA based on CCL20 (Hsa)
- Casp1 (caspase 1): marker via orthology, IEA based on CASP1 (Hsa)
- Bdkrb1 (bradykinin receptor B1): marker via orthology, IEA based on BDKRB1 (Hsa)
- Muc5ac (mucin 5AC, oligomeric mucus/gel-forming): marker, IEP PMID:20696593 | implicated, IDA PMID:19389874; IDA PMID:23131200 | marker via orthology, IEA based on MUC5AC (Hsa)
- Hnmt (histamine N-methyltransferase): implicated via orthology, IEA based on HNMT (Hsa)
- Rora (RAR-related orphan receptor A): marker via orthology, IEA based on RORA (Hsa)
- Ccl7 (C-C motif chemokine ligand 7): marker via orthology, IEA based on CCL7 (Hsa)
- Il17a (interleukin 17A): implicated via orthology, IEA based on IL17A (Hsa)
- Fis1 (fission, mitochondrial 1): marker, IEP PMID:28146064
- Ccl22 (C-C motif chemokine ligand 22): marker via orthology, IEA based on CCL22 (Hsa)
- Il9 (interleukin 9): marker via orthology, IEA based on IL9 (Hsa)
- Cdc42 (cell division cycle 42): marker via orthology, IEA based on CDC42 (Hsa)
- Ltc4s (leukotriene C4 synthase): marker via orthology, IEA based on LTC4S (Hsa)
- Mif-ps1 (macrophage migration inhibitory factor, pseudogene 1): marker via orthology, IEA based on MIF (Hsa)
- Cysltr2 (cysteinyl leukotriene receptor 2): marker via orthology, IEA based on CYSLTR2 (Hsa)
- Adam33 (ADAM metallopeptidase domain 33): implicated via orthology, IEA based on ADAM33 (Hsa)
- RT1-Bb (RT1 class II, locus Bb): implicated via orthology, IEA based on HLA-DQB1 (Hsa)
- Cyp2d5 (cytochrome P450, family 2, subfamily d, polypeptide 5): implicated via orthology, IEA based on CYP2D6 (Hsa)
- Crhr1 (corticotropin releasing hormone receptor 1): marker via orthology, IEA based on CRHR1 (Hsa)
- Cyp2d4 (cytochrome P450, family 2, subfamily d, polypeptide 4): implicated via orthology, IEA based on CYP2D6 (Hsa)
- Mifl4 (macrophage migration inhibitory factor like 4): marker via orthology, IEA based on MIF (Hsa)
- Cd28 (Cd28 molecule): marker via orthology, IEA based on CD28 (Hsa)
- Fcer1a (Fc epsilon receptor Ia): marker via orthology, IEA based on FCER1A (Hsa)
- Hgf (hepatocyte growth factor): implicated via orthology, IEA based on HGF (Hsa)
- Vegfa (vascular endothelial growth factor A): marker via orthology, IEA based on VEGFA (Hsa)
- Cd8a (CD8 subunit alpha): marker via orthology, IEA based on CD8A (Hsa)
- Il1rn (interleukin 1 receptor antagonist): marker via orthology, IEA based on IL1RN (Hsa) | implicated via orthology, IEA based on IL1RN (Hsa)
- Lep (leptin): implicated via orthology, IEA based on LEP (Hsa)
- C3ar1 (complement C3a receptor 1): marker via orthology, IEA based on C3AR1 (Hsa)
- LOC120102174 (macrophage migration inhibitory factor-like): marker via orthology, IEA based on MIF (Hsa)
- Ccl24 (C-C motif chemokine ligand 24): marker via orthology, IEA based on CCL24 (Hsa)
- Crlf2 (cytokine receptor-like factor 2): marker via orthology, IEA based on CRLF2 (Hsa)
- Mfn1 (mitofusin 1): marker, IEP PMID:28146064
- Serpine1 (serpin family E member 1): marker via orthology, IEA based on SERPINE1 (Hsa) | implicated via orthology, IEA based on SERPINE1 (Hsa)
- Il4 (interleukin 4): marker via orthology, IEA based on IL4 (Hsa) | marker, IEP PMID:18826099
- Cd14 (CD14 molecule): implicated via orthology, IEA based on CD14 (Hsa)
- Tlr6 (toll-like receptor 6): implicated via orthology, IEA based on TLR6 (Hsa)
- Prg2 (proteoglycan 2, pro eosinophil major basic protein): marker via orthology, IEA based on PRG2 (Hsa)
- Cysltr1 (cysteinyl leukotriene receptor 1): marker via orthology, IEA based on CYSLTR1 (Hsa)
- Scgb3a2 (secretoglobin, family 3A, member 2): marker via orthology, IEA based on SCGB3A2 (Hsa)
- Glcci1 (glucocorticoid induced 1): implicated via orthology, IEA based on GLCCI1 (Hsa)
- Cyp2d2 (cytochrome P450, family 2, subfamily d, polypeptide 2): implicated via orthology, IEA based on CYP2D6 (Hsa)
- C4a (complement C4A (Rodgers blood group)): implicated via orthology, IEA based on C4A (Hsa)
- Tlr5 (toll-like receptor 5): marker via orthology, IEA based on TLR5 (Hsa)
- Tnf (tumor necrosis factor): marker, IEP PMID:20696593 | implicated via orthology, IEA based on TNF (Hsa)
- Ngf (nerve growth factor): marker via orthology, IEA based on NGF (Hsa)
- Tlr7 (toll-like receptor 7): implicated via orthology, IEA based on TLR7 (Hsa)
- Ntrk1 (neurotrophic receptor tyrosine kinase 1): marker via orthology, IEA based on NTRK1 (Hsa)
- Il22ra1 (interleukin 22 receptor subunit alpha 1): implicated via orthology, IEA based on IL22RA1 (Hsa)
- Il13 (interleukin 13): implicated via orthology, IEA based on IL13 (Hsa) | marker, IEP PMID:20696593
- Ccr2 (C-C motif chemokine receptor 2): implicated via orthology, IEA based on CCR2 (Hsa)
- Mifl2 (macrophage migration inhibitory factor like 2): marker via orthology, IEA based on MIF (Hsa)
- Mbl2 (mannose binding lectin 2): implicated via orthology, IEA based on MBL2 (Hsa) | marker via orthology, IEA based on MBL2 (Hsa)
- Tlr3 (toll-like receptor 3): marker via orthology, IEA based on TLR3 (Hsa)
- Tgfb1 (transforming growth factor, beta 1): marker via orthology, IEA based on TGFB1 (Hsa)
- Il10 (interleukin 10): marker via orthology, IEA based on IL10 (Hsa)
- Il23r (interleukin 23 receptor): implicated via orthology, IEA based on IL23R (Hsa)
- Il2 (interleukin 2): implicated via orthology, IEA based on IL2 (Hsa)
- Il16 (interleukin 16): marker via orthology, IEA based on IL16 (Hsa)
- Ccl12 (C-C motif chemokine ligand 12): marker via orthology, IEA based on CCL7 (Hsa), CCL8 (Hsa)
- Ccl4 (C-C motif chemokine ligand 4): marker via orthology, IEA based on CCL4 (Hsa)
- Tlr8 (toll-like receptor 8): implicated via orthology, IEA based on TLR8 (Hsa)
- Il18 (interleukin 18): marker via orthology, IEA based on IL18 (Hsa)
- Hdc (histidine decarboxylase): implicated via orthology, IEA based on HDC (Hsa) | marker, IEP PMID:15054596
- Ccl11 (C-C motif chemokine ligand 11): marker via orthology, IEA based on CCL11 (Hsa) | marker, IEP PMID:16765544
- Ccr3 (C-C motif chemokine receptor 3): implicated via orthology, IEA based on CCR3 (Hsa) | marker, IEP PMID:20696593
- Ptgdr2 (prostaglandin D2 receptor 2): marker via orthology, IEA based on PTGDR2 (Hsa)
- Ctla4 (cytotoxic T-lymphocyte-associated protein 4): marker via orthology, IEA based on CTLA4 (Hsa)
- Ccl1 (C-C motif chemokine ligand 1): marker via orthology, IEA based on CCL1 (Hsa)
- Anxa1 (annexin A1): marker via orthology, IEA based on ANXA1 (Hsa)
- Sftpd (surfactant protein D): implicated via orthology, IEA based on SFTPD (Hsa)
- Il1b (interleukin 1 beta): marker via orthology, IEA based on IL1B (Hsa) | implicated via orthology, IEA based on IL1B (Hsa) | marker, IEP PMID:20490816
- C3 (complement C3): marker, IEP PMID:17345707 | marker via orthology, IEA based on C3 (Hsa)
- Cx3cl1 (C-X3-C motif chemokine ligand 1): marker via orthology, IEA based on CX3CL1 (Hsa)
- Il22 (interleukin 22): marker via orthology, IEA based on IL22 (Hsa)
- Il1rl1 (interleukin 1 receptor-like 1): marker via orthology, IEA based on IL1RL1 (Hsa)
- RT1-B (RT1 class II, locus B): implicated via orthology, IEA based on HLA-DQB1 (Hsa)
- Mir19a (microRNA 19a): marker via orthology, IEA based on MIR19A (Hsa)
- Ang (angiogenin): marker via orthology, IEA based on ANG (Hsa)
- Cxcl6 (C-X-C motif chemokine ligand 6): marker via orthology, IEA based on CXCL6 (Hsa)
- Mifl3 (macrophage migration inhibitory factor like 3): marker via orthology, IEA based on MIF (Hsa)
- Il6 (interleukin 6): marker via orthology, IEA based on IL6 (Hsa)
- C5ar1 (complement C5a receptor 1): marker via orthology, IEA based on C5AR1 (Hsa)
- Cyp27b1 (cytochrome P450, family 27, subfamily b, polypeptide 1): marker via orthology, IEA based on CYP27B1 (Hsa)
- Crhr2 (corticotropin releasing hormone receptor 2): marker via orthology, IEA based on CRHR2 (Hsa)
- Cdhr3 (cadherin-related family member 3): implicated via orthology, IEA based on CDHR3 (Hsa)
- Ccl26 (C-C motif chemokine ligand 26): implicated via orthology, IEA based on CCL26 (Hsa)
- Nos2 (nitric oxide synthase 2): marker via orthology, IEA based on NOS2 (Hsa)
- Il4r (interleukin 4 receptor): implicated via orthology, IEA based on IL4R (Hsa)
- Bdnf (brain-derived neurotrophic factor): marker, IEP PMID:20464992 | implicated via orthology, IEA based on BDNF (Hsa)
- Ngfr (nerve growth factor receptor): marker via orthology, IEA based on NGFR (Hsa)
- Ccl17 (C-C motif chemokine ligand 17): marker via orthology, IEA based on CCL17 (Hsa)
- RT1-Ba (RT1 class II, locus Ba): implicated via orthology, IEA based on HLA-DQA1 (Hsa)
- Mif (macrophage migration inhibitory factor): marker via orthology, IEA based on MIF (Hsa)
- Mmp9 (matrix metallopeptidase 9): marker via orthology, IEA based on MMP9 (Hsa)
- Ms4a2 (membrane spanning 4-domains A2): implicated via orthology, IEA based on MS4A2 (Hsa)
- Pcdh1 (protocadherin 1): marker via orthology, IEA based on PCDH1 (Hsa)
- Tlr2 (toll-like receptor 2): implicated via orthology, IEA based on TLR2 (Hsa)
- Nod2 (nucleotide-binding oligomerization domain containing 2): implicated via orthology, IEA based on NOD2 (Hsa)

Further genes annotated to more specific terms (82):
- Abcb1a (ATP binding cassette subfamily B member 1A)
- Abcb1b (ATP-binding cassette, sub-family B member 1B)
- Ace (angiotensin I converting enzyme)
- Adipoq (adiponectin, C1Q and collagen domain containing)
- Alox5 (arachidonate 5-lipoxygenase)
- Alox5ap (arachidonate 5-lipoxygenase activating protein)
- Apoa4 (apolipoprotein A4)
- Bcl2 (BCL2, apoptosis regulator)
- Cat (catalase)
- Ccl2 (C-C motif chemokine ligand 2)
- Ccl5 (C-C motif chemokine ligand 5)
- Ccr5 (C-C motif chemokine receptor 5)
- Cd40 (CD40 molecule)
- Cd40lg (CD40 ligand)
- Cd86 (CD86 molecule)
- Chi3l3 (chitinase 3-like 3)
- Chia (chitinase, acidic)
- Chial1 (chitinase acidic-like 1)
- Chit1 (chitinase 1)
- Clec16a (C-type lectin domain containing 16A)
- Cma1 (chymase 1)
- Cxcr1 (C-X-C motif chemokine receptor 1)
- Cxcr2 (C-X-C motif chemokine receptor 2)
- Cyp2c24 (cytochrome P450, family 2, subfamily c, polypeptide 24)
- Cyp2c55 (cytochrome P450, family 2, subfamily c, polypeptide 55)
- Cyp2c6 (cytochrome P450, family 2, subfamily C, polypeptide 6)
- Cyp2c66 (cytochrome P450, family 2, subfamily c, polypeptide 66)
- Dnah5 (dynein, axonemal, heavy chain 5)
- Edn1 (endothelin 1)
- Egr1 (early growth response 1)
- Emsy (EMSY transcriptional repressor, BRCA2 interacting)
- Ercc1 (ERCC excision repair 1, endonuclease non-catalytic subunit)
- F2 (coagulation factor II, thrombin)
- F2rl1 (F2R like trypsin receptor 1)
- Fcgr3a (Fc gamma receptor 3A)
- Fga (fibrinogen alpha chain)
- Flg (filaggrin)
- Gsto1 (glutathione S-transferase omega 1)
- Gstp1 (glutathione S-transferase pi 1)
- Hmox1 (heme oxygenase 1)
- Icam1 (intercellular adhesion molecule 1)
- Ifng (interferon gamma)
- Ifngr1 (interferon gamma receptor 1)
- Ighe (immunoglobulin heavy constant epsilon)
- Il12rb1 (interleukin 12 receptor subunit beta 1)
- Il13ra2 (interleukin 13 receptor subunit alpha 2)
- Il17f (interleukin 17F)
- Il1a (interleukin 1 alpha)
- Il1r1 (interleukin 1 receptor type 1)
- Il25 (interleukin 25)
- Il3 (interleukin 3)
- Il5 (interleukin 5)
- Irak4 (interleukin-1 receptor-associated kinase 4)
- Itgb2 (integrin subunit beta 2)
- Kdr (kinase insert domain receptor)
- Lpp (LIM domain containing preferred translocation partner in lipoma)
- Mmp2 (matrix metallopeptidase 2)
- Muc1 (mucin 1, cell surface associated)
- Nos3 (nitric oxide synthase 3)
- Npsr1 (neuropeptide S receptor 1)
- Nr3c1 (nuclear receptor subfamily 3, group C, member 1)
- Pon1 (paraoxonase 1)
- Pparg (peroxisome proliferator-activated receptor gamma)
- Prkg1 (protein kinase cGMP-dependent 1)
- Ptgs1 (prostaglandin-endoperoxide synthase 1)
- Rnase3 (ribonuclease A family member 3)
- RT1-A1 (RT1 class Ia, locus A1)
- RT1-A2 (RT1 class Ia, locus A2)
- RT1-CE1 (RT1 class I, locus1)
- RT1-CE11 (RT1 class I, locus CE11)
- RT1-CE16 (RT1 class I, locus CE16)
- RT1-CE2 (RT1 class I, locus CE2)
- RT1-M3-1 (RT1 class Ib, locus M3, gene 1)
- Scgb1a1 (secretoglobin family 1A member 1)
- Tacr1 (tachykinin receptor 1)
- Tbxa2r (thromboxane A2 receptor)
- Tlr9 (toll-like receptor 9)
- Tnc (tenascin C)
- Tns1 (tensin 1)
- Tslp (thymic stromal lymphopoietin)
- Wdr36 (WD repeat domain 36)
- Xpc (XPC complex subunit, DNA damage recognition and repair factor)

Disease: rhinitis
A upper respiratory infectious disease which involves irritation and inflammation of the mucous membrane of the nose due to viruses, bacteria or irritants. The inflammation results in generation of excessive amounts of mucus leading to runny nose, as well as nasal congestion and post-nasal drip.
Identifier: DOID:4483
Synonyms: nasal catarrh; rhinitides; runny nose
Parent terms: is a nasal cavity disease; is a Inflammation; is a Respiratory Tract Infections
Child terms with annotated genes: allergic rhinitis (113); chronic rhinitis (1)
